OSR1 (Homo sapiens): relations recorded in curated interaction databases

OSR1 interacts with CRBN (BioGRID) [PMID 30385546]; EGLN1 (BioGRID) [PMID 15084514, 16511565]; TGFBR1 (BIND/HPRD) [PMID 15761153]; TGFBR2 (BIND/HPRD) [PMID 15761153]; VHL (BioGRID) [PMID 12205091, 15084514, 16511565].